Organism: Homo sapiens
Source: Gene Ontology annotations
Aspect: biological process
Evidence codes: IBA biological aspect of ancestor; NAS non-traceable author statement

Genes annotated directly (1):
- TH (tyrosine hydroxylase): involved in, NAS PMID:10907721; IBA

GO term: dopamine biosynthetic process from tyrosine
The chemical reactions and pathways resulting in the formation of dopamine (3,4-dihydroxyphenylethylamine) from L-tyrosine, via the metabolic precursor 3,4-dihydroxy-L-phenylalanine (L-dopa). Dopamine is a catecholamine neurotransmitter and a metabolic precursor of norepinephrine and epinephrine.
Identifier: GO:0006585
Synonyms: dopamine anabolism from tyrosine; dopamine formation from tyrosine; dopamine synthesis from tyrosine
Parent terms: is a dopamine biosynthetic process
